# T3M5

Organism: Homo sapiens
Source: Harmonizome dataset DepMap CRISPR Gene Dependency
Set type: cell line
Association: gene-cell line associations by sensitivity of cell line to gene knockdown
Measurement: relative cell proliferation

Head and Neck Squamous Cell Carcinoma cell line (Cancer Dependency Map)

Genes (396):
STIM1, CWC27, XIAP, CDH3, ARR3, AMOTL1, YIPF6, HS3ST1, ASB12, TMPRSS11B, RIPK1, TMEM35A, DYNLT5, SELP, KIF13A, KCNJ5, SLC5A11, RGS21, BAZ1A, KLHL35, NFKB2, PGR, PCDH19, CCDC169, KCNT1,
PDX1, TACC2, EPG5, PCYT1B, RAB22A, ATOH8, EDA, PNRC1, STK35, CRIPT, ACAP2, SAMD13, PELI3, SHE, CLCA2, OR9G4, ITGA3, GABBR2, PACSIN1, TNFAIP3, ATP6V0A2, KLHL34, TRPC7, SLC9A3, RNF157,
RAB3A, PRF1, CTNND1, ARID3B, MAP7D3, PCDH1, XPO7, TMEM247, CACNB4, FBXO7, PPP2R5C, SLC47A1, MS4A5, CXCL3, ATP4A, LNPK, LGALS9C, CNN3, CA5B, HRC, MAGEB17, RAPGEF3, STK16, RDX, APP,
NODAL, NHS, VPS8, HTT, CFAP73, ARHGAP10, ZNF18, DRD1, SLC71A1, LRIG2, NCALD, TP63, CTNNA1, VEGFD, FIBP, RASL10B, STK11IP, HAS2, TMEM167B, ATP5IF1, ATP2C1, BMP6, DAOA, HAL, ACTL10,
DIO1, LRP2, EGR4, TAB1, OR52I1, CD302, OBSL1, DIRAS3, RBBP7, ASCC1, GNGT1, LBP, UNC5B, PARP3, SP9, PTPN1, RPL10L, GRHL2, BCAP31, PGLYRP1, ZAP70, CCK, STK39, THOP1, BEST2,
ATP6V0E1, CALR, SIX1, C12orf56, FABP12, GFOD1, EXOC6B, C20orf202, TMEM201, PYDC1, VPS13B, CIDEC, HIGD1B, AKR1B1, COX6A2, IGF2R, GLI3, KCNJ11, ZNF791, ADAP2, E2F1, MYCBP, PSMF1, DGUOK, PGM1,
SH3TC1, OR10K1, GORASP2, CYB561, NFKBIA, RCOR3, ANKRD46, FITM2, GLIPR1L1, ADAM30, BCAR1, MAP7D1, SHFL, SCMH1, RBP4, ITGB1, CBLL2, DCST1, DOP1B, NBEA, PPME1, MACF1, U2AF1L4, MFAP4, APLF,
LHFPL6, CYP17A1, ROR1, WASF3, OVGP1, HOXC10, CCDC51, PAQR5, NFYA, SERPINB10, USP11, TGFBRAP1, HSD3B2, SLC2A4, ATG9A, POR, SP1, GPBP1, UBL4B, TGFB3, NAP1L1, TSSK2, HNRNPF, CD163L1, PDZRN4,
PNMA2, RFPL2, RMND5A, ADGRE3, OR56A3, BIRC2, LEO1, HECA, ARMCX2, GPX5, CMTM4, C12orf43, BRK1, DTX2, SGCE, CNTF, ACTG2, MOV10, SCTR, HSBP1, CALR3, DEFB119, ANKRD1, TDRD6, ESYT1,
PDC, ACOT2, NONO, CNGA3, H4C7, OR8G5, MROH7, PCOLCE, EXOC4, MMP2, C11orf65, EPHB1, DSC2, GATAD2B, EPB41L5, RFC1, CLDN12, FAT2, ZBTB21, PSME3, FOXO4, CCND2, F3, RS1, CFAP95,
BSND, DLG5, RAPGEF6, KCNG2, RAB14, TRPC6, MEI4, PPP2R2A, IL36B, H3C7, SURF4, POFUT1, HOXA9, PRKAG3, NCS1, RGS14, EXOC2, SLC22A7, CYP2D6, TMIGD3, ICOSLG, IL36A, IKBIP, TIE1, FAABTP,
SSH1, SLC25A29, DACH2, ADAD2, LYPD6B, STARD9, RIPPLY2, TSHB, BTBD10, TNFRSF13B, ADAMTSL1, CYP21A2, TBX3, FOXI1, DLX2, ABI1, MUC21, SLC39A5, ERMP1, TEX38, SLC9C2, ADAMTS15, PKNOX1, CELF4, THEM4,
REEP2, RABIF, OR10H3, IL2, SPX, BCL2A1, TRAPPC14, HECTD1, SP2, SPTSSB, ASF1A, CCDC42, TMC2, SH3BGRL, ADAM22, ZNF286A, PLVAP, DYM, SPINK7, HOXD4, OR6C70, RANBP17, LELP1, GSTM4, GSK3A,
OR8B3, OR4X1, CMTM8, EMC2, TBX15, STARD3NL, CASTOR2, NKAIN1, LIN28A, SLC16A4, LOX, FADS1, CRYM, FADD, REEP1, GABPB2, TMEM60, TMEM26, CLDN15, SCRN1, CRISP2, FAM161A, SSTR1, OR5M1, CDCA3,
EMX1, EDA2R, CNTNAP1, PTH2, ITGBL1, CAB39L, NCOR1, RBM33, ATP5MK, AKTIP, EIF5AL1, TMEM220, C1orf198, FAM174C, GPX7, MTARC1, FBXW8, TBL1XR1, MSL1, MARK2, KLHL26, SLC41A2, SAP130, RBMXL2, RPE65,
HECTD3, ABCC10, HCLS1, LRRC57, GPBP1L1, KRT82, PALMD, FFAR4, RFX1, JUN, GLYATL3, TUBA1A, SLC39A10, DPPA5, RNF10, RAB11FIP5, JKAMP, H3C10, MYOF, TIPARP, TAS2R10

Link: https://depmap.org/portal/cell_line/ACH-002042
